Organism: Homo sapiens
Source: Gene Ontology annotations
Aspect: biological process
Evidence codes: IDA direct assay

Genes annotated directly (6):
- IL6 (interleukin 6): involved in, IDA PMID:12794819
- IL1B (interleukin 1 beta): involved in, IDA PMID:12794819
- IL6R (interleukin 6 receptor): involved in, IDA PMID:12794819
- HIF1A (hypoxia inducible factor 1 subunit alpha): involved in, IDA PMID:12958148
- TNF (tumor necrosis factor): involved in, IDA PMID:12794819
- ADAMTS3 (ADAM metallopeptidase with thrombospondin type 1 motif 3): involved in, IDA (has input UniProtKB:P97953) PMID:24552833

GO term: vascular endothelial growth factor production
The appearance of vascular endothelial growth factor production due to biosynthesis or secretion following a cellular stimulus, resulting in an increase in its intracellular or extracellular levels.
Identifier: GO:0010573
Synonyms: VEGF production
Parent terms: is a cytokine production
